Gene list: PRKG2
Organism: Homo sapiens
Source: Harmonizome dataset PhosphoSitePlus Substrates of Kinases
Set type: kinase
Association: substrate-kinase associations from low-throughput or high-throughput phosphoproteomics data
Measurement: association by data aggregation
protein kinase, cGMP-dependent, type II. This gene encodes a protein that belongs to the serine/threonine protein kinase family of proteins. The encoded protein plays a role in the regulation of fluid balance in the intestine. A similar protein in mouse is thought to regulate differentiation and proliferation of cells in the colon. Alternate splicing results in multiple transcript variants. [provided by RefSeq, Sep 2013] (NCBI Entrez Gene Database, 5593)
Link: http://www.ncbi.nlm.nih.gov/gene/5593

Genes (6):
- CTH (cystathionine gamma-lyase)
- HCN2 (hyperpolarization activated cyclic nucleotide gated potassium and sodium channel 2)
- LASP1 (LIM and SH3 protein 1)
- NOS3 (nitric oxide synthase 3)
- PRKG2 (protein kinase cGMP-dependent 2)
- PTS (6-pyruvoyltetrahydropterin synthase)
